autosomal recessive limb-girdle muscular dystrophy type 2U
Mus musculus, Alliance of Genome Resources disease annotations

An autosomal recessive limb-girdle muscular dystrophy that has material basis in homozygous mutation in the ISPD gene on chromosome 7p21.

Identifier: DOID:0110295
Synonyms: autosomal recessive limb-girdle muscular dystrophy due to ISPD deficiency; LGMD2U; MDDGC7; muscular dystrophy-dystroglycanopathy (limb-girdle) type C7; muscular dystrophy-dystroglycanopathy (limb-girdle), type C, 7; muscular dystrophy limb-girdle type 2U
Parent terms: is a autosomal recessive limb-girdle muscular dystrophy
Evidence codes: IEA electronic annotation; TAS traceable author statement

Associated genes (1):
- Crppa (CDP-L-ribitol pyrophosphorylase A): implicated via orthology, IEA based on CRPPA (Hsa) | implicated, TAS (Crppa<em2Mbp>) PMID:35422047
